# Homocysteine Degradation

Organism: Rattus norvegicus
Source: SMPDB, Enrichment Map gene sets
Note: members projected from human orthologs

Genes (2):
Cbs Cth

Identifier: SMP0000455
